Phenotype: Respiratory tract infection
Species: Homo sapiens
Database: Human Phenotype Ontology gene annotations
Description: An infection of the upper or lower respiratory tract.
Identifier: HP:0011947
Synonyms: Respiratory infection
Parent terms: is a Abnormal lung morphology
Child terms with annotated genes: Recurrent respiratory infections (692); Lung abscess (3); Unusual upper respiratory tract infection (189); Unusual lower respiratory tract infection (389)
Further genes annotated only to more specific terms: 752

Genes with this phenotype in their diseases (119):
- TPP2 (tripeptidyl peptidase 2): Autoimmune hemolytic anemia-autoimmune thrombocytopenia-primary immunodeficiency syndrome due to TPP2 deficiency (ORPHA:444463, very frequent)
- NUP37 (nucleoporin 37): Hereditary steroid-resistant nephrotic syndrome (ORPHA:656, occasional)
- CFAP298 (cilia and flagella associated protein 298): Primary ciliary dyskinesia (ORPHA:244, frequent)
- FGF4 (fibroblast growth factor 4): Short-Rib Thoracic Dysplasia 22 without Polydactyly (OMIM:621260, 1/1)
- NEU1 (neuraminidase 1): Congenital sialidosis type 2 (ORPHA:93400, occasional)
- DAW1 (dynein assembly factor with WD repeats 1): Primary ciliary dyskinesia (ORPHA:244, frequent)
- DAAM2 (dishevelled associated activator of morphogenesis 2): Hereditary steroid-resistant nephrotic syndrome (ORPHA:656, occasional)
- TBC1D8B (TBC1 domain family member 8B): Hereditary steroid-resistant nephrotic syndrome (ORPHA:656, occasional)
- RSPH9 (radial spoke head component 9): Primary ciliary dyskinesia (ORPHA:244, frequent)
- SFTPC (surfactant protein C): Pediatric acute respiratory distress syndrome (ORPHA:685082, occasional)
- GSN (gelsolin): AGel amyloidosis (ORPHA:85448, very rare)
- ZMYND10 (zinc finger MYND-type containing 10): Primary ciliary dyskinesia (ORPHA:244, frequent)
- DNAH5 (dynein axonemal heavy chain 5): Primary ciliary dyskinesia (ORPHA:244, frequent)
- CFAP74 (cilia and flagella associated protein 74): Primary ciliary dyskinesia (ORPHA:244, frequent)
- NRAP (nebulin related anchoring protein): dilated cardiomopathy 2N (OMIM:621595, 1/1)
- NPHS2 (NPHS2 stomatin family member, podocin): Hereditary steroid-resistant nephrotic syndrome (ORPHA:656, occasional)
- DNAH11 (dynein axonemal heavy chain 11): Primary ciliary dyskinesia (ORPHA:244, frequent)
- CCDC39 (coiled-coil domain 39 molecular ruler complex subunit): Primary ciliary dyskinesia (ORPHA:244, frequent)
- TTC12 (tetratricopeptide repeat domain 12): Primary ciliary dyskinesia (ORPHA:244, frequent)
- KANK2 (KN motif and ankyrin repeat domains 2): Hereditary steroid-resistant nephrotic syndrome (ORPHA:656, occasional)
- SCNN1G (sodium channel epithelial 1 subunit gamma): Idiopathic bronchiectasis (ORPHA:60033, very frequent)
- PLCE1 (phospholipase C epsilon 1): Hereditary steroid-resistant nephrotic syndrome (ORPHA:656, occasional)
- DNAAF11 (dynein axonemal assembly factor 11): Primary ciliary dyskinesia (ORPHA:244, frequent)
- NPHS1 (NPHS1 adhesion molecule, nephrin): Hereditary steroid-resistant nephrotic syndrome (ORPHA:656, occasional)
- DOCK2 (dedicator of cytokinesis 2): DOCK2 deficiency (OMIM:616433, 1/5)
- BRWD1 (bromodomain and WD repeat domain containing 1): Primary ciliary dyskinesia (ORPHA:244, frequent)
- NUP160 (nucleoporin 160): Hereditary steroid-resistant nephrotic syndrome (ORPHA:656, occasional)
- CFTR (CF transmembrane conductance regulator): Idiopathic bronchiectasis (ORPHA:60033, very frequent)
- PAX2 (paired box 2): Hereditary steroid-resistant nephrotic syndrome (ORPHA:656, occasional)
- STK36 (serine/threonine kinase 36): Primary ciliary dyskinesia (ORPHA:244, frequent)
- ODAD4 (outer dynein arm docking complex subunit 4): Primary ciliary dyskinesia (ORPHA:244, frequent)
- ODAD3 (outer dynein arm docking complex subunit 3): Primary ciliary dyskinesia (ORPHA:244, frequent)
- IFNG (interferon gamma): Tuberous sclerosis complex (ORPHA:805, occasional)
- RSPH4A (radial spoke head component 4A): Primary ciliary dyskinesia (ORPHA:244, frequent)
- DNAH1 (dynein axonemal heavy chain 1): Primary ciliary dyskinesia (ORPHA:244, frequent)
- ODAD2 (outer dynein arm docking complex subunit 2): Primary ciliary dyskinesia (ORPHA:244, frequent)
- SPEF2 (sperm flagellar and cilia associated 2): Primary ciliary dyskinesia (ORPHA:244, frequent)
- SPAG1 (sperm associated antigen 1): Primary ciliary dyskinesia (ORPHA:244, frequent)
- RSPH1 (radial spoke head component 1): Primary ciliary dyskinesia (ORPHA:244, frequent)
- DNAH7 (dynein axonemal heavy chain 7): Primary ciliary dyskinesia (ORPHA:244, frequent)
- NUP107 (nucleoporin 107): Hereditary steroid-resistant nephrotic syndrome (ORPHA:656, occasional)
- FOXJ1 (forkhead box J1): Primary ciliary dyskinesia (ORPHA:244, frequent)
- PTPRO (protein tyrosine phosphatase receptor type O): Hereditary steroid-resistant nephrotic syndrome (ORPHA:656, occasional)
- ARHGDIA (Rho GDP dissociation inhibitor alpha): Hereditary steroid-resistant nephrotic syndrome (ORPHA:656, occasional)
- DNAAF2 (dynein axonemal assembly factor 2): Primary ciliary dyskinesia (ORPHA:244, frequent)
- WT1 (WT1 transcription factor): Hereditary steroid-resistant nephrotic syndrome (ORPHA:656, occasional)
- NME8 (NME/NM23 family member 8): Primary ciliary dyskinesia (ORPHA:244, frequent)
- CREBBP (CREB binding lysine acetyltransferase): Rubinstein-Taybi syndrome due to CREBBP mutations (OMIM:180849, 1/1)
- DNAI1 (dynein axonemal intermediate chain 1): Primary ciliary dyskinesia (ORPHA:244, frequent)
- COQ8B (coenzyme Q8B): Hereditary steroid-resistant nephrotic syndrome (ORPHA:656, occasional)
- PEX13 (peroxisomal biogenesis factor 13): peroxisome biogenesis disorder 11B (OMIM:614885)
- CRB2 (crumbs cell polarity complex component 2): Hereditary steroid-resistant nephrotic syndrome (ORPHA:656, occasional)
- SCNN1A (sodium channel epithelial 1 subunit alpha): Idiopathic bronchiectasis (ORPHA:60033, very frequent)
- DNAH9 (dynein axonemal heavy chain 9): Primary ciliary dyskinesia (ORPHA:244, frequent)
- NME5 (NME/NM23 family member 5): Primary ciliary dyskinesia (ORPHA:244, frequent)
- CD2AP (CD2 associated protein): Hereditary steroid-resistant nephrotic syndrome (ORPHA:656, occasional)
- RSPH3 (radial spoke head 3): Primary ciliary dyskinesia (ORPHA:244, frequent)
- DNAAF19 (dynein axonemal assembly factor 19): Primary ciliary dyskinesia (ORPHA:244, frequent)
- SLC12A6 (solute carrier family 12 member 6): agenesis of the corpus callosum with peripheral neuropathy (OMIM:218000)
- CLXN (calaxin): Primary ciliary dyskinesia (ORPHA:244, frequent)
- DNAJB13 (DnaJ heat shock protein family (Hsp40) member B13): Primary ciliary dyskinesia (ORPHA:244, frequent)
- NUP133 (nucleoporin 133): Hereditary steroid-resistant nephrotic syndrome (ORPHA:656, occasional)
- CFAP300 (cilia and flagella associated protein 300): Primary ciliary dyskinesia (ORPHA:244, frequent)
- EMP2 (epithelial membrane protein 2): Hereditary steroid-resistant nephrotic syndrome (ORPHA:656, occasional)
- DNAL1 (dynein axonemal light chain 1): Primary ciliary dyskinesia (ORPHA:244, frequent)
- DNAAF3 (dynein axonemal assembly factor 3): Primary ciliary dyskinesia (ORPHA:244, frequent)
- SFTPB (surfactant protein B): Pediatric acute respiratory distress syndrome (ORPHA:685082, occasional)
- MYOD1 (myogenic differentiation 1): myopathy, congenital, with diaphragmatic defects, respiratory insufficiency, and dysmorphic facies (OMIM:618975, 1/1)
- ARHGAP24 (Rho GTPase activating protein 24): Hereditary steroid-resistant nephrotic syndrome (ORPHA:656, occasional)
- TOP2B (DNA topoisomerase II beta): B-cell immunodeficiency, distal limb anomalies, and urogenital malformations (OMIM:609296, 1/1)
- LRRC56 (leucine rich repeat containing 56): Primary ciliary dyskinesia (ORPHA:244, frequent)
- MCIDAS (multiciliate differentiation and DNA synthesis associated cell cycle protein): Primary ciliary dyskinesia (ORPHA:244, frequent)
- RPGR (retinitis pigmentosa GTPase regulator): Primary ciliary dyskinesia (ORPHA:244, frequent)
- DNAI2 (dynein axonemal intermediate chain 2): Primary ciliary dyskinesia (ORPHA:244, frequent)
- GAPVD1 (GTPase activating protein and VPS9 domains 1): Hereditary steroid-resistant nephrotic syndrome (ORPHA:656, occasional)
- SLC34A2 (solute carrier family 34 member 2): Pulmonary alveolar microlithiasis (ORPHA:60025, very rare)
- DNAAF4 (dynein axonemal assembly factor 4): Primary ciliary dyskinesia (ORPHA:244, frequent)
- ANLN (anillin, actin binding protein): Hereditary steroid-resistant nephrotic syndrome (ORPHA:656, occasional)
- ELANE (elastase, neutrophil expressed): Cyclic neutropenia (ORPHA:2686, frequent)
- NEK10 (NIMA related kinase 10): Primary ciliary dyskinesia (ORPHA:244, frequent)
- HYDIN (HYDIN axonemal central pair apparatus protein): Primary ciliary dyskinesia (ORPHA:244, frequent)
- DNAAF5 (dynein axonemal assembly factor 5): Primary ciliary dyskinesia (ORPHA:244, frequent)
- DRC4 (dynein regulatory complex subunit 4): Primary ciliary dyskinesia (ORPHA:244, frequent)
- PIGA (phosphatidylinositol glycan anchor biosynthesis class A): multiple congenital anomalies-hypotonia-seizures syndrome 2 (OMIM:300868, 1/1)
- SCNN1B (sodium channel epithelial 1 subunit beta): Idiopathic bronchiectasis (ORPHA:60033, very frequent)
- HK1 (hexokinase 1): neurodevelopmental disorder with visual defects and brain anomalies (OMIM:618547, 2/7)
- TSC2 (TSC complex subunit 2): Tuberous sclerosis complex (ORPHA:805, occasional)
- CTPS1 (CTP synthase 1): combined immunodeficiency due to CTPS1 deficiency (OMIM:615897, 3/5)
- GAS2L2 (growth arrest specific 2 like 2): Primary ciliary dyskinesia (ORPHA:244, frequent)
- NUP93 (nucleoporin 93): Hereditary steroid-resistant nephrotic syndrome (ORPHA:656, occasional)
- DRC2 (dynein regulatory complex subunit 2): Primary ciliary dyskinesia (ORPHA:244, frequent)
- NUP85 (nucleoporin 85): Hereditary steroid-resistant nephrotic syndrome (ORPHA:656, occasional)
- NUP205 (nucleoporin 205): Hereditary steroid-resistant nephrotic syndrome (ORPHA:656, occasional)
- BLM (BLM RecQ like helicase): Bloom syndrome (ORPHA:125, occasional)
- INF2 (inverted formin 2): Hereditary steroid-resistant nephrotic syndrome (ORPHA:656, occasional)
- GAA (alpha glucosidase): Glycogen storage disease due to acid maltase deficiency, infantile onset (ORPHA:308552, frequent)
- ABCA3 (ATP binding cassette subfamily A member 3): Pediatric acute respiratory distress syndrome (ORPHA:685082, occasional)
- AVIL (advillin): Hereditary steroid-resistant nephrotic syndrome (ORPHA:656, occasional)
- CCNO (cyclin O): Primary ciliary dyskinesia (ORPHA:244, frequent)
- MYO1E (myosin IE): Hereditary steroid-resistant nephrotic syndrome (ORPHA:656, occasional)
- DRC1 (dynein regulatory complex subunit 1): Primary ciliary dyskinesia (ORPHA:244, frequent)
- DNAAF1 (dynein axonemal assembly factor 1): Primary ciliary dyskinesia (ORPHA:244, frequent)
- APOL1 (apolipoprotein L1): Hereditary steroid-resistant nephrotic syndrome (ORPHA:656, occasional)
- ACTN4 (actinin alpha 4): Hereditary steroid-resistant nephrotic syndrome (ORPHA:656, occasional)
- LAMA5 (laminin subunit alpha 5): Hereditary steroid-resistant nephrotic syndrome (ORPHA:656, occasional)
- EP300 (EP300 lysine acetyltransferase): Rubinstein-Taybi syndrome due to CREBBP mutations (OMIM:180849, 1/1)
- TRPC6 (transient receptor potential cation channel subfamily C member 6): Hereditary steroid-resistant nephrotic syndrome (ORPHA:656, occasional)
- ANKFY1 (ankyrin repeat and FYVE domain containing 1): Hereditary steroid-resistant nephrotic syndrome (ORPHA:656, occasional)
- MAGI2 (membrane associated guanylate kinase, WW and PDZ domain containing 2): Hereditary steroid-resistant nephrotic syndrome (ORPHA:656, occasional)
- CFAP221 (cilia and flagella associated protein 221): Primary ciliary dyskinesia (ORPHA:244, frequent)
- COL4A3 (collagen type IV alpha 3 chain): Hereditary steroid-resistant nephrotic syndrome (ORPHA:656, occasional)
- STX3 (syntaxin 3): diarrhea 12, with microvillus atrophy (OMIM:619445, 1/1)
- TSC1 (TSC complex subunit 1): Tuberous sclerosis complex (ORPHA:805, occasional)
- DNAAF6 (dynein axonemal assembly factor 6): Primary ciliary dyskinesia (ORPHA:244, frequent)
- CCDC40 (coiled-coil domain 40 molecular ruler complex subunit): Primary ciliary dyskinesia (ORPHA:244, frequent)
- OFD1 (OFD1 centriole and centriolar satellite protein): Primary ciliary dyskinesia (ORPHA:244, frequent)
- RAPSN (receptor associated protein of the synapse): congenital myasthenic syndrome 11 (OMIM:616326, 1/4)
- CXCR4 (C-X-C motif chemokine receptor 4): WHIM syndrome (ORPHA:51636, frequent)
- ODAD1 (outer dynein arm docking complex subunit 1): Primary ciliary dyskinesia (ORPHA:244, frequent)

Genes in whose patients this phenotype was looked for and not seen (1):
- EDA (ectodysplasin A): tooth agenesis, selective, X-linked, 1 (OMIM:313500, 0/5)
